# positive regulation of viral transcription

Organism: Sus scrofa
Source: Gene Ontology annotations
Aspect: biological process
Evidence codes: IEA electronic annotation

Any process that activates or increases the frequency, rate or extent of viral transcription.

Genes annotated directly (3):
- DHX9 (DExH-box helicase 9): involved in, IEA
- RSF1 (remodeling and spacing factor 1): involved in, IEA
- MDFIC (MyoD family inhibitor domain containing): involved in, IEA

Identifier: GO:0050434
Synonyms: up regulation of viral transcription; up-regulation of viral transcription; upregulation of viral transcription
Parent terms: is a regulation of viral transcription; is a positive regulation of viral process
Regulates: positively regulates viral transcription
